# De novo pyrimidine deoxyribonucleotide biosynthesis

Organism: Homo sapiens
Source: Harmonizome dataset PANTHER Pathways
Set type: pathway
Association: protein-pathway associations from curated pathways
Measurement: association by literature curation

Genes (9):
RRM2B, TYMS, NME3, NME1, NME4, DUT, RRM1, DTYMK, RRM2

Link: http://www.pantherdb.org/pathway/pathDetail.do?clsAccession=P02739
